# GOBP_NUCLEAR_BODY_ORGANIZATION

Organism: Mus musculus
Source: MSigDB 2026.2.Mm, GO biological process

nuclear body organization

Members (17):
Aff2, Cdkn2a, Celf3, Daxx, Dyrk3, Ets1, Habp4, Pml, Serbp1, Sf1, Srpk2, Sumo1, Usp50, Uspl1, Vrk1, Wrap53, Zpr1

Exact source: GO:0030575
